Organism: Candida dubliniensis CD36
Source: Gene Ontology annotations
Aspect: molecular function
Evidence codes: IEA electronic annotation

Genes annotated directly (3):
- CD36_51100 (glucose-6-phosphate 1-epimerase): enables, IEA
- CD36_86700 (uncharacterized protein): enables, IEA
- GAL10 (bifunctional UDP-glucose 4-epimerase/aldose 1-epimerase): enables, IEA

Further genes annotated to more specific terms (44):
- AGM1 (phosphoacetylglucosamine mutase)
- TIF11 (Tif11p)
- KIP2 (Kip2p)
- DNA2 (bifunctional ATP-dependent DNA helicase/ssDNA endodeoxyribonuclease)
- SMC4 (condensin subunit)
- MPH1 (3'-5' DNA helicase)
- CD36_84980 (DNA helicase)
- CD36_70360 (ribulose-phosphate 3-epimerase)
- SMC2 (condensin subunit)
- CD36_06590 (ATP-dependent 5'-3' DNA helicase)
- CD36_22910 (uncharacterized protein)
- PHA2 (prephenate dehydratase)
- CD36_85520 (uncharacterized protein)
- GPM2 (Gpm2p)
- CDC47 (DNA replication licensing factor MCM7)
- NAM7 (ATP-dependent RNA helicase)
- CD36_46420 (pseudouridine synthase)
- PGM2 (phosphoglucomutase)
- CD36_73050 (ATP-dependent RNA helicase)
- CD36_16120 (uncharacterized protein)
- SGS1 (ATP-dependent DNA helicase)
- SEN1 (putative DNA/RNA helicase)
- CD36_85130 (putative ATP-dependent RNA helicase)
- HMI1 (ATP-dependent 3'-5' DNA helicase)
- CD36_32210 (RNA helicase)
- CD36_07050 (uncharacterized protein)
- PIF1 (DNA helicase)
- CDC54 (MCM DNA helicase complex subunit)
- SPO11 (Spo11p)
- TRP3 (bifunctional anthranilate synthase/indole-3-glycerol-phosphate synthase)
- CD36_01960 (uncharacterized protein)
- MCM6 (MCM DNA helicase complex subunit)
- KAR3 (Kar3p)
- ERG7 (lanosterol synthase)
- CD36_86110 (putative cyclophilin)
- CD36_87770 (uncharacterized protein)
- KIP3 (tubulin-dependent ATPase)
- CD36_87400 (phosphoribomutase)
- CD36_86340 (putative cyclophilin)
- RAD3 (TFIIH/NER complex ATP-dependent 5'-3' DNA helicase subunit)
- KIP4 (Kip4p)
- CD36_81040 (uncharacterized protein)
- SKI2 (SKI complex RNA helicase subunit)
- GPM1 (phosphoglycerate mutase)

GO term: isomerase activity
Catalysis of the geometric or structural changes within one molecule. Isomerase is the systematic name for any enzyme of EC class 5.
Identifier: GO:0016853
Parent terms: is a catalytic activity
Child terms with annotated genes: racemase and epimerase activity (1); cis-trans isomerase activity (3); intramolecular oxidoreductase activity (2); intramolecular transferase activity (9); intramolecular lyase activity (1); macromolecular conformation isomerase activity (28)
